Epithelioma
Homo sapiens, Harmonizome dataset DisGeNET Gene-Disease Associations

Link: https://www.disgenet.org/browser/0/1/0/C1368683
Set type: disease
Association: gene-disease associations curated from genetic association studies
Measurement: genetic association by data aggregation from genome-wide association and other genetic association studies

Genes (306):
ABCB1, ACSL5, ACTB, ADAM17, AFP, AK6, AKT1, ALCAM, ALOX5, ANXA2, APH1A, AR, ARR3, ARX, AS3MT, BAX, BCL2, BCL2L10, BCL2L11, BGLAP, BIRC2, BIRC3, BRAF, BRCA1, BRCA2,
C19orf33, CA9, CASP14, CASP8, CASR, CAT, CAV1, CD274, CD40, CD44, CD68, CD70, CD74, CD82, CDC42, CDH1, CDK2AP2, CDKN1A, CDKN2A, CDKN2B, CEACAM1, CEACAM5, CFLAR, CKAP4, CLDN3,
CLIC4, CLU, COX5A, COX8A, CPOX, CRP, CSF1, CSF1R, CTNNB1, CTSV, CXADR, CXCL11, CXCL14, CXCL8, CXCR4, CYFIP1, CYP19A1, DAXX, DIAPH3, DPYD, DSG2, EGF, EGFL7, EGFR, EI24,
EIF2S1, ELF3, ELF4, EN1, EPCAM, EPHB4, ERAS, ERBB2, ERCC6L, ERVW-1, ESR1, EWSR1, EZH2, F2R, F3, FAP, FAS, FASN, FASTK, FBLN1, FBXO7, FBXW11, FBXW7, FEZ1, FGF2,
FGF7, FGFR2, FHIT, FN1, FOLH1, FOXL2, FOXN1, FOXP3, FSCN1, FSHR, FST, GLI1, GPC3, GTF2I, HAS1, HEATR6, HGF, HHEX, HIF1A, HIP1, HIPK2, HLA-G, HM13, HMGA1, HMGB1,
HNF4A, HOXA7, HPGD, HRAS, HSD17B7, HSF1, HSPB1, HSPB2, HSPB3, IFNA1, IFNA13, IGF1, IGF1R, IGF2BP1, IGFBP7, IL17C, IL2, IL4, IL6, IMMP1L, IRX2, ITGAE, JAG2, KIT, KITLG,
KLF4, KLHL27, KLK4, KLRC4-KLRK1, KLRK1, KRAS, KRT17, KRT19, KRT20, LAG3, LAMTOR2, LATS1, LEF1, LEP, LGALS1, LGR6, LIN28A, LMO4, LYPD5, MAP2K1, MAPK7, MARVELD1, MDK, MEIS1, MET,
MGMT, MICA, MLIP, MMP14, MMP2, MMP9, MS4A1, MST1R, MTA1, MUC1, MUC16, MUC20, MUC4, MYB, MYC, NCOA3, NEU1, NEURL1, NFIB, NOC2L, NOTCH1, NOTCH3, NOX1, NPC1, NR0B2,
NR1I3, NTRK1, NUTM1, ODAM, ODC1, OVOL1, OVOL2, PAX1, PAX8, PCNA, PDGFA, PDGFRB, PDLIM7, PDPN, PGP, PHC3, PIK3CA, PIK3CB, PIK3CD, PIK3CG, PLAU, PLK1, POU2F1, PPARG, PRKAR1A,
PROM1, PTCH1, PTEN, PTGS2, PTK2, PTK6, PTPN6, PTPRJ, PXN, RAG1, RAP2B, RARB, RASSF1, RIPK1, ROR1, RPE65, RPP14, RTEL1, RUNX1, RUNX3, S100A1, S100A9, S100B, SATB2, SCD,
SDC1, SEMA3C, SF3B6, SFPQ, SFRP5, SGK1, SLC12A9, SLC22A1, SLC44A4, SLC7A5, SMUG1, SNAI1, SNAI2, SOX2, SPG7, SPP1, SRA1, SRC, ST14, SUB1, TBC1D9, TBX5, TERT, TFE3, TFPI,
TGFB2, TIMP1, TIMP2, TMPRSS2, TNF, TP53, TP63, TRIM13, TRIM29, TRIM62, TSC1, TSC2, TSPO, TTF1, TTN, TTR, TXLNA, TYMS, UBD, UMPS, UVRAG, VEGFA, VHL, VIM, VTN,
WNT4, WT1, WWOX, XPO1, ZEB1, ZNF154
